Organism: Homo sapiens
Source: miEAA, miRWalk GO mature

microRNAs (22):
- hsa-let-7b-5p
- hsa-miR-1226-3p
- hsa-miR-1229-3p
- hsa-miR-124-3p
- hsa-miR-155-5p
- hsa-miR-17-5p
- hsa-miR-181b-5p
- hsa-miR-183-5p
- hsa-miR-192-5p
- hsa-miR-193b-3p
- hsa-miR-215-5p
- hsa-miR-24-3p
- hsa-miR-26b-5p
- hsa-miR-296-3p
- hsa-miR-30a-5p
- hsa-miR-30b-5p
- hsa-miR-324-3p
- hsa-miR-34a-5p
- hsa-miR-378a-5p
- hsa-miR-484
- hsa-miR-615-3p
- hsa-miR-92b-3p

microRNA set: GO0009650 uv protection
